# 46,XX gonadal dysgenesis ORPHA:243

Organism: Homo sapiens
Source: Enrichr library Orphanet Augmented 2021
Set type: genes associated with a disease
Resource: http://www.orphadata.org/

Genes (109):
CCT5 CDC25C KNSTRN ZWILCH PAICS WDHD1 KIF23 CHEK1 KIF20A TIPIN BNC1 PARPBP NCAPG2 TRAIP STIL GART MCM10 KIF2C CIP2A CDCA2 GINS1 TRIP13 NCAPG RFC3 SACK1D
NPM1 RAD51AP1 SPDL1 CLSPN CDC45 ACTL6A MCM4 CCNA2 CDK1 RANBP1 MAD2L1 GMNN SF3A3 MND1 ORC1 CCT2 EBNA1BP2 TARS1 GTPBP4 AUNIP RFC5 PBK CSE1L CDC6 IARS1
CCNB1 POLQ TPX2 TSR1 SUPT16H CENPH CCDC138 RUVBL1 NR5A1 ARHGAP11A ILF2 RFC4 MRPS22 KIF11 KIF4A GINS2 CENPA TTK PA2G4 DTL BMP15 BRIX1 E2F7 CDC25A EXO1
MELK GNL2 FANCI MIS18A RAN PSMC3IP ERCC6L BUB1B PRC1 SAE1 KIF18A POLR3H XPO5 EME1 TICRR RRM1 PUS7 BMS1 KPNA2 MRPL3 DSCC1 CENPW SPIDR RNASEH2A ZWINT
NDC1 FSHR NUP107 HMMR NUF2 PLK4 SKA3 CCT6A CKAP2L
